lumbar ganglion
Caenorhabditis elegans, WormBase anatomy annotations

The left and right lumbar ganglia lie behind the pre-anal ganglion in the tail, in lateral positions. Each contains 12 neuron cell bodies that send most of their neuronal processes into the ventral nerve cord via lumbar commissures and the pre-anal ganglion. There is no local neuropil in these ganglia in the hermaphrodite, instead they form most synapses in the pre-anal ganglion. Most lumbar neurons have sensory functions. In the adult male tail, these two ganglia gain many additional neurons and have some local neuropil. The lumbar neurons lie in close association with the lateral hypodermis, and most are posterior to the anus.

Identifier: WBbt:0005830
Parent terms: is a tail ganglion
Child terms with annotated genes: lumbar ganglion left (2947); lumbar ganglion right (2154); lumbar neuron (2821)
Further genes annotated only to more specific terms: 3157

Genes expressed here (30):
- mau-2 (Maternal uncoordinated protein 2): WBPaper00024594
- dgn-1 (Dystroglycan 1): WBPaper00040693
- nmgp-1 (Neuronal Membrane GlycoProtein): WBPaper00062210
- grl-1 (Ground-like domain-containing protein): partial, WBPaper00028754
- nep-21 (Neprilysin-2;Neprilysin-21): WBPaper00004584 | enriched, WBPaper00065841
- nhr-50 (Nuclear receptor domain-containing protein): WBPaper00003754
- rhgf-1 (Guanine nucleotide exchange factor): WBPaper00006266 | enriched, WBPaper00065841
- nhx-5 (Sodium/hydrogen exchanger): WBPaper00005421
- acy-1 (adenylate cyclase): WBPaper00003207
- sel-2 (Putative neurobeachin homolog): WBPaper00005281
- exc-7 (RRM domain-containing protein): WBPaper00003609
- nhr-84 (Nuclear Hormone Receptor family): WBPaper00003754
- sir-2.1 (NAD-dependent protein deacetylase sir-2.1): WBPaper00035442
- ten-1 (EGF-like domain-containing protein;Teneurin-1;Tox-GHH domain-containing protein): enriched, WBPaper00065841 | partial, WBPaper00025239
- unc-77 (Sodium leak channel NALCN): WBPaper00030757 | enriched, WBPaper00065841
- qui-1 (Protein qui-1): enriched, WBPaper00065841 | partial, WBPaper00006481
- egl-44 (TEA domain-containing protein;Transcription enhancer factor-like protein egl-44): WBPaper00004624
- pges-2 (Prostaglandin E synthase 2): WBPaper00035442
- cdc-25.4 (M-phase inducer phosphatase): WBPaper00050301
- unc-69 (Short coiled-coil protein;Short coiled-coil protein homolog): WBPaper00027646
- unc-119 (Protein unc-119): WBPaper00002306; WBPaper00002632
- gly-12 (Alpha-1,3-mannosyl-glycoprotein 2-beta-N-acetylglucosaminyltransferase): WBPaper00003352
- exc-9 (Cysteine-rich protein 1): WBPaper00060140
- gly-13 (Putative alpha-1,3-mannosyl-glycoprotein 2-beta-N-acetylglucosaminyltransferase): WBPaper00003352
- clh-2 (Chloride channel protein): WBPaper00004423 | enriched, WBPaper00065841
- kgb-1 (GLH-binding kinase 1): WBPaper00046151
- nphp-4 (uncharacterized protein): partial, WBPaper00025119
- unc-63 (Acetylcholine receptor subunit alpha-type unc-63): WBPaper00024530
- unc-53 (Adapter protein unc-53;Calponin-homology (CH) domain-containing protein): partial, WBPaper00005353
- sta-1 (Signal transducer and activator of transcription 1): WBPaper00028315

Genes expressed here: enriched, WBPaper00065841 (194):
aat-5, acy-4, ags-3, amt-3, appg-1, ast-1, ave-1, B0034.5, B0198.2, B0207.2, B0563.6, C04E12.6, C15B12.2, C17H12.5, C18B12.10, C18H2.4, C24D10.49, C25H3.1, C35C5.10, C37A5.11, C49G7.12, cal-4, cdc-25.1, ceh-24, ceh-5,
cest-19, cha-1, cho-1, clp-3, cog-1, cpg-1, D2023.3, D2096.6, daf-37, dma-1, dop-1, dsbn-1, efn-2, egl-46, F02C12.1, F07C3.9, F09B9.5, F13B6.1, F14D7.4, F14H3.15, F20B6.4, F22B7.1, F32B4.5, F32B5.2, F36A2.14,
F36H9.7, F38H4.3, F40A3.7, F46B6.2, F49D11.10, F52C9.5, F54G2.1, F54G2.2, flp-12, frpr-18, gap-1, gcy-34, gem-4, glb-11, glb-27, glb-29, glb-3, glb-6, H37A05.4, hcp-6, hecw-1, hot-3, hot-5, hum-5, ida-1,
iglr-1, ins-17, K01A6.6, K02A2.5, K07C11.7, K08D9.4, K09F6.10, K09F6.13, K09F6.9, kvs-2, lad-2, lgc-57, lgc-9, lim-4, linc-66, lron-12, lron-5, lron-6, lron-9, lst-4, M195.4, mgl-3, mig-1, mrck-1, mtq-2,
nanp-1, nas-5, nekl-4, nep-16, nhr-116, nlp-20, nlp-35, nlp-47, nlp-49, nlp-55, nlp-59, nlp-9, nrx-1, nssp-33, nssp-50, nssp-52, nssp-6, nssp-79, oig-5, pde-1, pdf-1, pkc-1, pll-1, plr-1, prp-17,
pygo-1, R04A9.1, R05G6.10, R07D5.2, R10E11.5, R12B2.3, R12B2.8, rund-1, sbds-1, sec-15, sem-4, ser-2, ser-5, snt-5, sol-1, somi-1, sox-2, spg-7, spv-1, srab-14, sro-1, srw-96, srw-98, sup-1, sup-12,
sup-9, T03G11.10, T05H10.8, T15B12.1, T27A10.2, tag-296, tag-68, tes-1, tsp-11, tsp-20, tsp-7, twk-29, twk-39, twk-48, twk-49, txt-13, uad-2, unc-10, unc-17, unc-41, unc-8, vab-19, VM106R.1, W01B11.1, W05E10.2,
W05F2.8, W09G12.10, W09G12.9, Y105E8A.1, Y38H6A.5, Y47G6A.15, Y47G6A.9, Y53F4B.51, Y54G11A.1, Y54G11A.19, Y76B12C.9, Y95D11A.3, zag-1, ZC487.1, ZK154.1, ZK265.7, ZK54.3, ZK643.2, zzz-1
